RSC-type complex
Nakaseomyces glabratus CBS 138, Gene Ontology annotations

A SWI/SNF-type complex that contains a bromodomain containing-protein, such as yeast Rsc1 or Rsc4 or mammalian PB1/BAF180. The RSC complex is generally recruited to RNA polymerase III promoters and is specifically recruited to RNA polymerase II promoters by transcriptional activators and repressors; it is also involved in non-homologous end joining.

Identifier: GO:0016586
Synonyms: PBAF complex; Polybromo- and BAF containing complex; SWI/SNF complex B
Parent terms: is a SWI/SNF superfamily-type complex
Aspect: cellular component
Evidence codes: IEA electronic annotation

Genes annotated directly (1):
- CAGL0I05258g: part of, IEA
